# SNRPB

Organism: Homo sapiens
Source: Harmonizome dataset Pathway Commons Protein-Protein Interactions
Set type: interacting protein
Association: protein-protein associations from low-throughput or high-throughput protein-protein interaction data
Measurement: association by data aggregation

small nuclear ribonucleoprotein polypeptides B and B1. The protein encoded by this gene is one of several nuclear proteins that are found in common among U1, U2, U4/U6, and U5 small ribonucleoprotein particles (snRNPs). These snRNPs are involved in pre-mRNA splicing, and the encoded protein may also play a role in pre-mRNA splicing or snRNP structure. Autoantibodies from patients with systemic lupus erythematosus frequently recognize epitopes on the encoded protein. Two transcript variants encoding different isoforms (B and B') have been found for this gene. [provided by RefSeq, Jul 2008] (NCBI Entrez Gene Database, 6628)

Genes (1265):
AAAS, AAK1, AAMP, AAR2, AARS1, ABCF1, ACACA, ACADM, ACAT1, ACIN1, ACLY, ACOT13, ACOX1, ACTA2, ACTB, ACTBL2, ACTG1, ACTN1, ACTN4, ACTR3, ADAR, AFDN, AGL, AGO1, AGO2,
AHCY, AHNAK, AHSA1, AIFM1, AIMP2, AIRE, AKR1C1, ALB, ALDH1B1, ALDH2, ALDH3A2, ALDH9A1, ALDOA, ALDOC, ALMS1, ALYREF, AMPD1, ANAPC1, ANK2, ANKFY1, ANP32B, ANXA1, ANXA2, ANXA4, ANXA7,
AP2A1, AP2A2, AP2B1, AP2M1, AP3B1, AP3D1, AP3M1, AP3S1, APOB, APOBEC3B, APOBEC3C, AQR, ARF1, ARF6, ARG1, ARHGEF1, ARL2, ARPC3, ARPC4, ASCC2, ATAD3A, ATG16L1, ATG3, ATG4B, ATG7,
ATP1A2, ATP5F1A, ATP5F1B, ATP5F1C, ATP5MG, ATP5PO, ATP6V1B2, ATP6V1G2, AZGP1, BAG2, BAG4, BAG6, BARD1, BCAS2, BCKDHA, BCL2L2-PABPN1, BCLAF1, BMP2K, BRIX1, BROX, BUB3, BZW2, C18orf32, C1orf35, C1QBP,
C8orf33, C9orf78, CACYBP, CAD, CADM1, CALML5, CALR, CAND1, CANX, CAP1, CAPZA1, CAPZB, CARM1, CASC3, CAT, CBR3, CBS, CBX3, CCDC12, CCDC137, CCDC180, CCDC86, CCDC9, CCDC97, CCT2,
CCT3, CCT4, CCT5, CCT6A, CCT7, CCT8, CD2BP2, CD81, CDC40, CDC5L, CDK4, CDK6, CDKN2A, CDSN, CELF2, CFL1, CHD4, CHD6, CHERP, CHTOP, CIRBP, CKAP4, CKAP5, CKB, CLASRP,
CLIC1, CLIC2, CLIC5, CLNS1A, CLTB, CLTC, CLTCL1, CNN2, CNN3, CNOT1, COA6, COIL, COMT, COPB1, COPE, COPS5, CORO1B, CORO1C, COXFA4, CPAP, CPNE1, CPSF1, CPSF6, CPSF7, CRKL,
CRNKL1, CRTAP, CSNK2A1, CSNK2A2, CSNK2B, CSTA, CSTB, CTDP1, CTPS1, CTSA, CTSD, CUL1, CUL2, CUL3, CUL4A, CUL4B, CUL5, CUL9, CWC15, CWC22, CWC27, CYP2C8, CYP4Z2P, DAB2, DAP3,
DAZAP1, DCAF1, DCD, DCUN1D1, DDB1, DDOST, DDX1, DDX17, DDX18, DDX20, DDX21, DDX23, DDX24, DDX27, DDX28, DDX39A, DDX39B, DDX3X, DDX41, DDX42, DDX46, DDX47, DDX5, DDX50, DDX54,
DDX6, DGAT2L7P, DHX15, DHX30, DHX35, DHX36, DHX38, DHX57, DHX8, DHX9, DIAPH1, DIDO1, DIMT1, DKC1, DLAT, DLD, DLST, DNAAF4, DNAJA1, DNAJA2, DNAJB1, DNAJC10, DNAJC8, DNM2, DOK1,
DOK7, DPF2, DPY30, DROSHA, DSC2, DSG1, DSG4, DSP, DUT, DYNC1H1, DYNC1LI1, DYNLL1, EAPP, EBNA1BP2, ECD, ECH1, ECPAS, EEF1A1, EEF1A2, EEF1B2, EEF1D, EEF1G, EEF2, EFTUD2, EIF2AK2,
EIF2B2, EIF2B4, EIF2S3, EIF3B, EIF3F, EIF3K, EIF4A1, EIF4A3, EIF4H, EIF5, EIF5A, EIF5A2, EIF5B, EIF6, ELAVL1, EMG1, ENO1, ENO2, ENY2, EPB41, EPB41L1, EPB41L2, EPB41L3, EPDR1, EPHA3,
EPN1, EPPK1, EPRS1, EPS15, ERG28, ERH, ERLIN2, ESYT1, ESYT2, EWSR1, EXOSC1, EXOSC10, EXOSC2, EXOSC3, EXOSC4, EXOSC5, EXOSC8, EXOSC9, EZR, F7, FAM91A1, FARS2, FARSB, FASN, FAU,
FBL, FDFT1, FEN1, FERMT3, FLCN, FLG, FLG2, FLNA, FLNB, FLNC, FLOT1, FLOT2, FMR1, FN1, FNBP4, FNIP1, FOXK1, FOXK2, FSCN1, FTO, FTSJ3, FUS, FYCO1, FYTTD1, G3BP1,
G3BP2, G6PD, GABARAP, GABARAPL1, GABARAPL2, GALE, GAPDH, GAR1, GARS1, GART, GCN1, GDI2, GEMIN2, GEMIN4, GEMIN5, GEMIN6, GEMIN7, GFAP, GGH, GID8, GIGYF2, GLA, GLO1, GLRX3, GLUD1,
GM2A, GMPPA, GMPS, GNAI3, GNL3, GPATCH11, GPATCH4, GPATCH8, GPC4, GPC6, GPI, GRPEL1, GRSF1, GRWD1, GSN, GSTK1, GSTO1, GSTP1, GTF2I, GTF3C3, GTPBP4, GUCY2F, GYG1, GYS1, H1-0,
H1-10, H1-2, H1-5, H2AC1, H2AC4, H2AC6, H2AC7, H2AZ2, H2BC11, H2BC12L, H2BC13, H2BC17, H2BC21, H2BC7, H3-4, H4C6, HACD3, HADHA, HADHB, HAT1, HCFC1, HDAC1, HERC2, HIGD1A, HLA-B,
HMGA1, HMGB1, HMGB2, HNRNPA0, HNRNPA1, HNRNPA2B1, HNRNPA3, HNRNPAB, HNRNPC, HNRNPCL1, HNRNPD, HNRNPDL, HNRNPF, HNRNPH1, HNRNPH2, HNRNPH3, HNRNPK, HNRNPL, HNRNPM, HNRNPR, HNRNPU, HNRNPUL1, HP1BP3, HPRT1, HSD17B10,
HSD17B4, HSDL2, HSP90AA1, HSP90AA2P, HSP90AB1, HSP90AB2P, HSP90B1, HSPA12A, HSPA1B, HSPA1L, HSPA4, HSPA4L, HSPA5, HSPA6, HSPA7, HSPA8, HSPA9, HSPB1, HSPD1, HSPE1, HSPG2, HSPH1, HTATSF1, HUWE1, HYOU1,
IARS1, ICAM1, IDI1, IFIT1, IFIT1B, IFIT2, IFIT3, IGF2BP1, IGF2BP2, IGF2BP3, IGF2R, IGHG2, IGHM, IGKV1-5, IGSF8, IL7R, ILF2, ILF3, ILK, IMPDH2, IPO4, IPO5, IPO7, IQGAP1, IQSEC1,
IRGQ, ISY1, ITGA4, ITGA5, ITGAV, ITGB1, JUP, KANK1, KANK2, KARS1, KBTBD6, KCNH2, KEAP1, KHK, KHSRP, KIDINS220, KLHL12, KPNA1, KPNA2, KPNA6, KPNB1, KRR1, KRT1, KRT10, KRT13,
KRT14, KRT16, KRT17, KRT18, KRT2, KRT24, KRT3, KRT31, KRT33B, KRT35, KRT4, KRT5, KRT6A, KRT6B, KRT6C, KRT71, KRT75, KRT76, KRT77, KRT78, KRT8, KRT80, KRT82, KRT85, KRT9,
KYAT3, LANCL1, LARP1, LARP7, LASP1, LCP1, LDHA, LDHB, LETM2, LGALS1, LGALS3BP, LGALS7B, LGMN, LGSN, LIN28A, LIN28B, LIN7A, LLGL1, LLPH, LMNA, LMNB1, LRBA, LRRC15, LRRC47, LRRC59,
LSM10, LSM11, LSM12, LSM2, LSM3, LSM4, LUC7L, LUC7L2, LUC7L3, LYAR, MACF1, MAGOH, MAGOHB, MAP1A, MAP1B, MAP1LC3B, MAP1S, MAP4, MAPK12, MAPRE1, MARS1, MATR3, MCCC1, MCCC2, MCM2,
MCM3, MCM5, MCM6, MDC1, MDH2, MDN1, MEPCE, MIF, MLLT3, MMP2, MMRN1, MOV10, MPP1, MPP2, MRPL13, MRPS23, MRPS28, MRPS34, MRPS6, MRTO4, MSH2, MSH6, MSN, MTHFD1, MTPN,
MTR, MTREX, MYBBP1A, MYH10, MYH9, MYL12A, MYL12B, MYL4, MYL6, NAA15, NAA38, NACA, NAF1, NAP1L1, NAP1L4, NAPA, NAPG, NARS1, NASP, NAT10, NBR1, NCBP1, NCDN, NCOA7, NCS1,
NDUFA2, NDUFA5, NDUFA9, NDUFS3, NDUFV2, NECAP2, NEDD4, NEK9, NFKB1, NHP2, NIF3L1, NIP7, NIPSNAP1, NIPSNAP2, NKRF, NME1, NOC3L, NOLC1, NOM1, NONO, NOP10, NOP2, NOP56, NOP58, NOS2,
NPM1, NRG1, NSMAF, NUCLEOLIN, NUDT1, NUDT16L1, NUDT21, NUFIP1, NUMA1, NUP107, NUP133, NUP153, NUP155, NUP160, NUP188, NUP205, NUP210, NUP214, NUP35, NUP37, NUP42, NUP43, NUP50, NUP54, NUP58,
NUP62, NUP85, NUP88, NUP93, NUP98, NXF1, OLA1, P3H1, P4HB, PA2G4, PABPC1, PABPC4, PABPN1, PACS1, PAFAH1B2, PAICS, PAIP2, PAN2, PARP1, PAXBP1, PC, PCBD1, PCBP1, PCBP2, PCCA,
PCCB, PCMT1, PCNA, PDAP1, PDCD10, PDCD11, PDCD5, PDCD6, PDHB, PDIA3, PDIA6, PDLIM5, PDXK, PEBP1, PEF1, PELP1, PFKL, PFKP, PFN1, PFN2, PGAM2, PGAM5, PGK1, PHB1, PHB2,
PHF5A, PHGDH, PI4KA, PICALM, PINX1, PIP, PIP4K2A, PIP4K2B, PIP4K2C, PKM, PKP1, PLA2G12A, PLEC, PLOD1, PLOD3, PLRG1, PLS3, PNN, POF1B, POFUT2, POLR1A, POLR1C, POLR2A, POLR2B, POLR2C,
POLR2E, POM121, PPA1, PPIA, PPID, PPIE, PPIH, PPIL1, PPP1CA, PPP1CC, PPP2CA, PPP2R1A, PPP2R2B, PPP3CB, PRAME, PRDX1, PRDX2, PRDX3, PRDX4, PRDX6, PRH2, PRKAA1, PRKAG1, PRKCB, PRKCI,
PRKCZ, PRKDC, PRKRA, PRMT1, PRMT5, PRMT7, PRP4K, PRPF19, PRPF31, PRPF38B, PRPF39, PRPF4, PRPF6, PRPF8, PRPH, PRPS2, PRRC2C, PSMA2, PSMA3, PSMA5, PSMA6, PSMB1, PSMB2, PSMB3, PSMB5,
PSMC3, PSMC4, PSMC6, PSMD11, PSMD13, PSME3, PSMG1, PSMG2, PSPC1, PTBP1, PTCD3, PTGES3, PUF60, PURA, PWP1, PYGL, PYM1, QARS, QKI, QPCT, RAB10, RAB11B, RAB11FIP5, RAB15, RAB1A,
RAB33B, RAB35, RAB39A, RAB3GAP2, RAB5C, RAB7A, RAC1, RAD21, RAE1, RALY, RANBP2, RANBP6, RANBP9, RAP1B, RAP2B, RASSF5, RBBP4, RBBP6, RBFA, RBM12, RBM14, RBM17, RBM22, RBM28, RBM34,
RBM39, RBM4B, RBM8A, RBMX, RBMXL2, RCBTB1, RCC1, RCC2, RCN2, RDX, RFC1, RFC2, RFC4, RFC5, RFX6, RIN2, RNH1, RNMT, RNPS1, RO60, RPA1, RPA2, RPA3, RPF2, RPL10,
RPL10A, RPL10L, RPL11, RPL12, RPL13, RPL13A, RPL14, RPL15, RPL17, RPL18, RPL18A, RPL19, RPL21, RPL22, RPL23, RPL23A, RPL24, RPL26, RPL26L1, RPL27, RPL27A, RPL28, RPL29, RPL3, RPL30,
RPL31, RPL34, RPL35, RPL35A, RPL36, RPL37A, RPL38, RPL4, RPL5, RPL6, RPL7, RPL7A, RPL7L1, RPL8, RPLP0, RPLP1, RPLP2, RPN1, RPS10, RPS11, RPS13, RPS14, RPS15, RPS15A, RPS16,
RPS17, RPS18, RPS19, RPS2, RPS20, RPS23, RPS24, RPS25, RPS26, RPS3, RPS4X, RPS5, RPS6, RPS7, RPS8, RPS9, RPTN, RRP1, RRP15, RRP1B, RRP9, RRS1, RSL1D1, RSRC1, RSU1,
RTCB, RTRAF, RUVBL1, RUVBL2, S100A11, S100A16, S100A7, S100A8, S100A9, SAFB, SAFB2, SAMHD1, SAP18, SAR1A, SART1, SART3, SCAF1, SCML1, SCOC, SCRIB, SDHA, SDHB, SEC22B, SEC23A, SEC23B,
SEC24A, SEC24B, SEC24C, SEC31B, SEC61B, SEH1L, SEPSECS, SEPTIN2, SEPTIN9, SERBP1, SERPINB13, SERPINB2, SERPINB3, SERPINB4, SERPINH1, SET, SETD1A, SF1, SF3A1, SF3A2, SF3A3, SF3B1, SF3B2, SF3B3, SF3B4,
SF3B5, SFN, SFPQ, SHMT1, SIPA1, SKIC2, SKIC8, SLC16A1, SLC25A1, SLC25A13, SLC25A3, SLC25A5, SLC25A6, SLC3A2, SLK, SMAP2, SMARCA4, SMARCB1, SMARCC1, SMARCC2, SMC1A, SMC3, SMCHD1, SMN2, SMNDC1,
SMURF1, SNAP23, SND1, SNRNP200, SNRNP27, SNRNP40, SNRNP70, SNRPA, SNRPA1, SNRPB2, SNRPC, SNRPD1, SNRPD2, SNRPD3, SNRPE, SNRPF, SNRPG, SNRPN, SNU13, SNUPN, SNW1, SON, SPTAN1, SPTBN1, SQSTM1,
SREK1, SRI, SRP14, SRPK2, SRPK3, SRRM1, SRRM2, SRRT, SRSF1, SRSF10, SRSF11, SRSF12, SRSF2, SRSF3, SRSF4, SRSF5, SRSF6, SRSF7, SRSF8, SRSF9, SSB, SSBP1, SSR4, ST13, STAU1,
STBD1, STIP1, STK3, STK4, STOM, STON2, STRAP, STRBP, STX4, STXBP2, STXBP3, SUB1, SUMO2, SUPT16H, SUPT5H, SYF2, SYNCRIP, TAB1, TAB3, TAF15, TAF2, TAGLN2, TARDBP, TARS1, TBC1D15,
TBC1D2B, TCP1, TEFM, TENM3, TEX10, TF, TFAM, TFG, TFIP11, TFRC, TGM1, TGM2, TGM3, TGS1, THOC6, THRAP3, TIA1, TIAL1, TIMM50, TJP2, TK1, TKT, TLN1, TMC1, TMED10,
TMEM160, TNRC6B, TOE1, TOP1, TOP2A, TOP3B, TPI1, TPM3, TPR, TRA2A, TRA2B, TRAP1, TRIM21, TRIM28, TRIM45, TSLIG3A, TSR1, TSR2, TSSC4, TTBK2, TTC27, TTC33, TTC9C, TTLL12, TTN,
TUBA1A, TUBA1B, TUBA1C, TUBA4A, TUBB, TUBB1, TUBB2A, TUBB4B, TUBB6, TUFM, TUT4, TXN, U2AF1, U2AF2, U2SURP, UBA5, UBA52, UBC, UBE2L3, UBE2M, UBE2N, UBE4B, UNC80, UPF1, URB1,
USP10, USP15, USP26, USP39, VANGL1, VAPA, VASP, VCL, VDAC2, VIM, VPS26A, VPS28, VPS35, VSIG8, VTN, WBP2, WBP4, WDFY3, WDR11, WDR26, WDR43, WDR45B, WDR48, WDR5, WDR62,
WDR77, WRAP53, XAB2, XPNPEP3, XPO1, XPOT, XRCC5, XRCC6, XRN2, YAE1, YBX1, YBX2, YBX3, YES1, YTHDC1, YTHDC2, YTHDF2, YWHAB, YWHAE, YWHAG, YWHAH, YWHAQ, YWHAZ, ZC3H11A, ZC3H13,
ZC3H14, ZC3H18, ZC3H4, ZC3HAV1, ZC3HAV1L, ZNF207, ZNF326, ZNF510, ZNF638, ZNHIT2, ZNHIT3, ZNHIT6, ZRANB2, ZW10, ZYX

Link: http://www.ncbi.nlm.nih.gov/gene/6628
